# GPI-anchor transamidase complex

Organism: Sus scrofa
Source: Gene Ontology annotations
Aspect: cellular component
Evidence codes: IBA biological aspect of ancestor; IEA electronic annotation; ISS sequence or structural similarity

An enzyme complex which in humans and yeast consists of at least five proteins; for example, the complex contains GAA1, GPI8, PIG-S, PIG-U, and PIG-T in human, and Gaa1p, Gab1p, Gpi8p, Gpi16p, and Gpi17p in yeast. Catalyzes the posttranslational attachment of the carboxy-terminus of a precursor protein to a GPI-anchor.

Genes annotated directly (5):
- GPAA1 (glycosylphosphatidylinositol anchor attachment 1): part of, IEA; IBA
- PIGK (phosphatidylinositol glycan anchor biosynthesis class K): part of, IEA; IBA; ISS
- PIGS (phosphatidylinositol glycan anchor biosynthesis class S): part of, IEA; IBA
- PIGT (phosphatidylinositol glycan anchor biosynthesis class T): part of, IEA
- PIGU (phosphatidylinositol glycan anchor biosynthesis class U): part of, IEA; IBA

Identifier: GO:0042765
Synonyms: GPIT complex
Parent terms: is a caspase complex; is a membrane protein complex; is a endoplasmic reticulum protein-containing complex; is a transferase complex; part of endoplasmic reticulum membrane
